Kinase: PSKH1 (protein serine kinase H1)
Species: Homo sapiens
Database: KEA3, PIPs library
Content: binding partners predicted by PIPs

Interacting proteins (9):
- RHOC (ras homolog family member C)
- GIT2 (GIT ArfGAP 2)
- WAS (WASP actin nucleation promoting factor)
- GRIA1 (glutamate ionotropic receptor AMPA type subunit 1)
- EIF3C (eukaryotic translation initiation factor 3 subunit C)
- GTF2B (general transcription factor IIB)
- FGR (FGR proto-oncogene, Src family tyrosine kinase)
- EIF5 (eukaryotic translation initiation factor 5)
- EIF3B (eukaryotic translation initiation factor 3 subunit B)
